# protein localization to cell periphery (GO:1990778)

Organism: Danio rerio
Source: FishEnrichr library GO Biological Process 2018
Set type: genes annotated to a Gene Ontology biological process

Genes (32):
- ank1b (ankyrin 1, erythrocytic b)
- ankrd9 (ankyrin repeat domain 9)
- atp6ap1b (ATPase H+ transporting accessory protein 1b)
- efr3bb (EFR3 homolog Bb (S. cerevisiae))
- fcho2 (FCH and mu domain containing endocytic adaptor 2)
- hycc1 (hyccin PI4KA lipid kinase complex subunit 1)
- inpp5ka (inositol polyphosphate-5-phosphatase Ka)
- inpp5kb (inositol polyphosphate-5-phosphatase Kb)
- lin7a (lin-7 cell polarity scaffold A)
- lin7b (lin-7 cell polarity scaffold B)
- lin7c (lin-7 cell polarity scaffold C)
- pdzd11 (PDZ domain containing 11)
- pigw (phosphatidylinositol glycan anchor biosynthesis, class W)
- pkp2 (plakophilin 2)
- rab10 (RAB10, member RAS oncogene family)
- rab13 (RAB13, member RAS oncogene family)
- rab15 (RAB15, member RAS oncogene family)
- rab3aa (RAB3A, member RAS oncogene family, a)
- rab3ab (RAB3A, member RAS oncogene family, b)
- rab3b (RAB3B, member RAS oncogene family)
- rab3c (RAB3C, member RAS oncogene family)
- rab3da (RAB3D, member RAS oncogene family, a)
- rab3db (RAB3D, member RAS oncogene family, b)
- rab8a (RAB8A, member RAS oncogene family)
- rab8b (RAB8B, member RAS oncogene family)
- ramp1 (receptor activity modifying protein 1)
- ramp2 (receptor (G protein-coupled) activity modifying protein 2)
- rnf121 (ring finger protein 121)
- si:ch73-193i22
- ttc7a (tetratricopeptide repeat domain 7A)
- ttc7b (tetratricopeptide repeat domain 7B)
- zgc:112001 (zgc:112001)
